# 3-Methyl pyruvic acid

Organism: Homo sapiens
Source: Harmonizome dataset MW Enzyme Metabolite Associations
Set type: metabolite
Association: protein-metabolite associations from low-throughput or high-throughput metabolomics studies
Measurement: association by data aggregation

Genes (10):
AGXT2, BCAT1, BCAT2, BCKDHA, BCKDHB, CTH, LDHA, LDHAL6A, LDHB, SDS

Link: https://www.kegg.jp/entry/C00109
